positive regulation of cell migration involved in sprouting angiogenesis
Xenopus laevis, Gene Ontology annotations

Any process that increases the frequency, rate or extent of cell migration involved in sprouting angiogenesis. Cell migration involved in sprouting angiogenesis is the orderly movement of endothelial cells into the extracellular matrix in order to form new blood vessels contributing to the process of sprouting angiogenesis.

Identifier: GO:0090050
Parent terms: is a positive regulation of blood vessel endothelial cell migration; is a regulation of cell migration involved in sprouting angiogenesis
Regulates: positively regulates cell migration involved in sprouting angiogenesis
Aspect: biological process
Evidence codes: ISS sequence or structural similarity

Genes annotated directly (2):
- fgf2.L (fibroblast growth factor 2 L homeolog): acts upstream of or within, ISS
- srpx2.L (sushi-repeat containing protein X-linked 2 L homeolog): acts upstream of or within, ISS
